Organism: Drosophila melanogaster
Source: Gene Ontology annotations
Aspect: biological process
Evidence codes: IBA biological aspect of ancestor; IEA electronic annotation; IMP mutant phenotype

Genes annotated directly (2):
- CG5199 (uncharacterized protein): involved in, IMP PMID:16096059; IEA; IBA
- Ipo9 (Importin 9): involved in, IMP PMID:33632744

GO term: proteasome localization
Any process in which the proteasome is transported to, or maintained in, a specific location.
Identifier: GO:0031144
Synonyms: establishment and maintenance of proteasome localization; proteasome localisation
Parent terms: is a protein-containing complex localization
